GO term: regulation of eye photoreceptor cell development
Species: Rattus norvegicus
Database: Gene Ontology annotations
Description: Any process that modulates the frequency, rate or extent of eye photoreceptor development.
Identifier: GO:0042478
Synonyms: regulation of eye photoreceptor development
Parent terms: is a regulation of photoreceptor cell differentiation; is a regulation of cell development
Regulates: regulates eye photoreceptor cell development
Aspect: biological process
Evidence codes: IEA electronic annotation; ISO sequence orthology

Genes annotated directly (2):
- Rab37 (RAB37, member RAS oncogene family): involved in, ISO
- Tug1 (taurine up-regulated 1): involved in, IEA
